Organism: Homo sapiens
Source: miEAA, NPInter mature

microRNAs (146):
hsa-miR-616-3p, hsa-miR-320d, hsa-miR-548u, hsa-miR-25-3p, hsa-miR-507, hsa-miR-452-3p, hsa-miR-374b-3p, hsa-miR-148b-3p, hsa-miR-127-3p, hsa-miR-31-3p, hsa-miR-3065-3p, hsa-miR-497-3p, hsa-miR-188-3p, hsa-miR-429, hsa-miR-1207-3p, hsa-miR-603, hsa-miR-4263, hsa-miR-411-3p, hsa-miR-199b-3p, hsa-miR-320e, hsa-miR-483-3p, hsa-miR-449a, hsa-miR-302d-3p, hsa-miR-155-3p, hsa-miR-15a-3p,
hsa-miR-1260a, hsa-miR-4311, hsa-miR-3157-5p, hsa-miR-325, hsa-miR-1283, hsa-miR-539-5p, hsa-miR-520d-3p, hsa-miR-92a-1-5p, hsa-miR-1263, hsa-miR-522-3p, hsa-miR-187-3p, hsa-miR-551b-3p, hsa-miR-15b-3p, hsa-miR-34a-3p, hsa-miR-509-3-5p, hsa-miR-548b-3p, hsa-miR-4264, hsa-miR-320b, hsa-miR-564, hsa-miR-548w, hsa-miR-92b-3p, hsa-miR-1260b, hsa-miR-34c-3p, hsa-miR-141-3p, hsa-miR-3128,
hsa-miR-367-3p, hsa-miR-590-3p, hsa-miR-16-1-3p, hsa-miR-548c-3p, hsa-miR-363-3p, hsa-miR-106a-3p, hsa-miR-548d-3p, hsa-miR-4272, hsa-miR-200b-3p, hsa-miR-3123, hsa-miR-137-3p, hsa-miR-148a-3p, hsa-miR-216a-3p, hsa-miR-20b-3p, hsa-miR-200a-3p, hsa-miR-665, hsa-miR-548o-3p, hsa-miR-32-3p, hsa-miR-3148, hsa-miR-424-3p, hsa-miR-205-3p, hsa-miR-548a-5p, hsa-miR-3191-3p, hsa-miR-377-3p, hsa-miR-3149,
hsa-miR-330-3p, hsa-miR-559, hsa-miR-17-3p, hsa-miR-200c-3p, hsa-miR-30c-1-3p, hsa-miR-548l, hsa-miR-503-5p, hsa-miR-3163, hsa-miR-570-3p, hsa-miR-625-3p, hsa-miR-4676-3p, hsa-miR-5195-3p, hsa-miR-95-3p, hsa-miR-557, hsa-miR-1208, hsa-miR-195-3p, hsa-miR-544a, hsa-miR-6838-5p, hsa-miR-450b-3p, hsa-miR-3177-3p, hsa-miR-191-3p, hsa-miR-149-3p, hsa-miR-4314, hsa-miR-199a-3p, hsa-miR-33b-3p,
hsa-miR-548j-5p, hsa-miR-4302, hsa-miR-586, hsa-miR-30c-2-3p, hsa-miR-4269, hsa-miR-1183, hsa-miR-875-3p, hsa-miR-890, hsa-miR-628-3p, hsa-miR-630, hsa-miR-644a, hsa-miR-2054, hsa-miR-516b-3p, hsa-miR-587, hsa-miR-320c, hsa-miR-3681-3p, hsa-miR-3164, hsa-miR-29b-2-5p, hsa-miR-744-3p, hsa-miR-320a-3p, hsa-miR-128-3p, hsa-miR-548h-5p, hsa-miR-183-3p, hsa-miR-217-5p, hsa-miR-145-3p,
hsa-miR-124-3p, hsa-miR-203a-3p, hsa-miR-548i, hsa-miR-449b-3p, hsa-miR-152-3p, hsa-miR-432-5p, hsa-miR-635, hsa-miR-646, hsa-miR-335-3p, hsa-miR-2276-3p, hsa-miR-621, hsa-miR-2113, hsa-miR-4325, hsa-miR-224-3p, hsa-miR-493-3p, hsa-miR-7-1-3p, hsa-miR-3133, hsa-miR-892c-3p, hsa-miR-4284, hsa-miR-524-3p, hsa-miR-302f

microRNA set: E2F3
